Organism: Homo sapiens
Source: Human Phenotype Ontology gene annotations

Genes with this phenotype in their diseases (5):
- COL5A1 (collagen type V alpha 1 chain): Multifocal Fibromuscular Dysplasia (OMIM:619329, 2/4)
- IPO8 (importin 8): VISS syndrome (OMIM:619472, 4/12)
- ATP7A (ATPase copper transporting alpha): occipital horn syndrome (OMIM:304150)
- PCGF2 (polycomb group ring finger 2): turnpenny-fry syndrome (OMIM:618371, 2/13)
- EMILIN1 (elastin microfibril interfacer 1): arterial tortuosity-bone fragility syndrome (OMIM:620908, 3/3)

Genes in whose patients this phenotype was looked for and not seen (1):
- SMAD2 (SMAD family member 2): Loeys-Dietz syndrome 6 (OMIM:619656, 0/2)

Phenotype: Carotid artery tortuosity
Abnormal tortuous (i.e., twisted) form of the carotid arteries.
Identifier: HP:0005302
Synonyms: Tortuous carotid arteries
Parent terms: is a Arterial tortuosity; is a Abnormal carotid artery morphology
